glial cell proliferation
Gallus gallus, Gene Ontology annotations

The multiplication or reproduction of glial cells by cell division, resulting in the expansion of their population. Glial cells exist throughout the nervous system, and include Schwann cells, astrocytes, and oligodendrocytes among others.

Identifier: GO:0014009
Synonyms: glia proliferation
Parent terms: is a cell population proliferation; part of gliogenesis
Child terms with annotated genes: Schwann cell proliferation (1); microglial cell proliferation (2)
Aspect: biological process
Evidence codes: IEA electronic annotation

Genes annotated directly (2):
- A0A8V0XY91: involved in, IEA
- SOX11 (SRY-box 11): involved in, IEA

Further genes annotated to more specific terms (3):
- NF2 (neurofibromin 2)
- CLU (clusterin)
- CSF1R (colony stimulating factor 1 receptor)
